GO term: endoplasmic reticulum-lysosome membrane contact site
Species: Sus scrofa
Database: Gene Ontology annotations
Description: An organelle membrane contact site between the endoplasmic reticulum membrane and the lysosomal membrane.
Identifier: GO:7770052
Synonyms: ER-lysosome contact site; ER-lysosome MCS; lysosome-ER membrane contact site
Parent terms: is a endoplasmic reticulum-vacuole membrane contact site; is a endoplasmic reticulum-endolysosomal membrane contact site
Aspect: cellular component
Evidence codes: IEA electronic annotation

Genes annotated directly (1):
- ZFYVE27 (zinc finger FYVE-type containing 27): is active in, IEA
